peroxisomal membrane
Homo sapiens, Harmonizome dataset COMPARTMENTS Curated Protein Localization Evidence Scores

The lipid bilayer surrounding a peroxisome. (Gene Ontology, GO_0005778)

Set type: cellular component
Association: protein-cellular component associations by integrating evidence from manual literature curation
Measurement: association by literature curation

Genes (47):
PNPLA8 PGAM5 PEX16 PEX14 PEX13 PEX10 PEX19 TTC1 MAP2K2 HMGCR IMPDH2 PEX1 CNOT1 FAR1 DAO SLC25A17 PEX6 PEX5 PEX2 PEX3 DHRS4 MAVS GNPAT ATAD1 MPV17L
PXMP4 FIS1 PEX12 HSD17B4 PEX11G SLC27A2 RAB8B ABCD4 ABCD2 AGPS ABCD3 ABCD1 PEX11B PEX11A MGST1 PECR CAT PEX5L ACSL1 ACOX1 PEX26 DECR2
